Organism: Homo sapiens
Source: Harmonizome dataset COSMIC Cell Line Gene CNV Profiles
Set type: cell line
Association: gene-cell line associations by copy number variation of gene across cell lines
Measurement: copy number variation by microarray

High copy number (2):
BARHL2, ZNF644

Low copy number (13):
ATAD1 CFL1P1 KLLN PTEN TAFA1 EPHA6 NAALADL2-AS3 NEGR1 NAALADL2 RBFOX1 MIR4767 PUDP STS

Gene set: RXF393
Renal cancer cell line. (BRENDA Tissue and Enzyme Source Ontology, BTO_0004207)
